# SK-MES-1

Organism: Homo sapiens
Source: Enrichr library DepMap WG CRISPR Screens Broad CellLines 2019
Set type: genes whose CRISPR knockout reduces the fitness of a cancer cell line
Resource: https://depmap.org/

Genes (256):
AAAS, ABHD17A, ABT1, ACOT12, ACTR3, ADAMTS10, ADAT3, ADPGK, AHCYL1, ALDH18A1, ALX3, ANKS6, ARMC6, ASF1B, ASH2L, ASNS, ATMIN, B3GNT3, BBLN, BET1, BOLA2, BRD8, BTAF1, BTF3, C19orf67,
CABIN1, CABP4, CALCB, CAPS, CASC3, CCDC12, CCS, CD2BP2, CDCA3, CDK2AP2, CDK4, CEP135, CEP152, CEP55, CEP68, CEP97, CHKA, CIRSR, CLPS, CNEP1R1, COA5, COG6, COMT, CPAMD8, CPAP,
CS, CTDNEP1, CUL7, CYFIP1, DDN, DDX39A, DGCR8, DHFR2, DIDO1, DNAJA1, DNMT1, DOCK6, DPH1, DPH2, DROSHA, DTX2, DUSP11, E2F1, EAF1, EGLN1, EHMT1, EIF3J, ELOF1, EXOC2, FAHD2A,
FBN3, FDX2, FOSL1, FUBP1, GABPB1, GLRX3, GNG3, GOLGA6L6, GON4L, GPATCH1, GPI, GPR137, GPR61, GSR, GTF2F1, GTF2H2, GTF3C3, H2AC14, H2AC18, H2BC10, H2BC12, H2BC15, H2BC21, H2BC3, H3C1,
H4C12, HCRTR1, HNRNPUL2, HOMER3, HSD11B1L, IER3IP1, IGSF3, INO80B, INS, IRS2, ISYNA1, JUN, KIF18B, KLF16, KRTAP5-9, LCMT1, LCN10, LEMD2, LIMS1, LIN54, LMNB1, LTBP3, MAEA, MAP2K7, MARCHF9,
MAST3, MCM10, MCRS1, MDC1, MED15, MED16, MED24, MED25, MED27, MED31, MEPE, MEX3A, MKLN1, MMP24, MOGS, MRPS30, MTRNR2L1, NAA30, NAA40, NCOA4, NFE2L2, NSMCE4A, NSRP1, NUFIP1, NUP58,
OR4A47, OSBP, OST4, OTX1, PDCD6IP, PDCL, PEF1, PGPEP1, PHOX2A, PMM2, PNISR, POC1A, POLE3, POLE4, POLR1G, PPME1, PPP1R14B, PRODH, PRP4K, PSAT1, PTMA, PTTG1, PUM1, RAB10, RAB23,
RAD1, RANBP1, RANBP3, RARRES2, RBM4, RBX1, RER1, REXO2, RHEB, RNASEH2A, RPIA, RPL13A, S100A11, SAFB, SAP130, SCYL1, SDF2L1, SEMA6B, SLC25A1, SLC2A1, SLC33A1, SLC4A5, SMARCC2, SMUG1, SNRPB2,
SOCS3, SOX10, SPDYC, SREK1, SRRD, SSBP4, ST13, STAMBP, STT3A, STT3B, SUB1, SUCO, SYVN1, TAF1A, TAPT1, TBP, TECR, TIGD1, TIPARP, TM7SF2, TMEM127, TMEM167A, TNPO1, TPBGL, TPM4,
TRMT6, TRNP1, TSC22D2, TVP23C, TYMS, UBE2S, UCN, UPF3A, USE1, UTP6, UXS1, VPS37C, WDR48, WDR54, WDR83OS, WHAMM, WWTR1, XPOT, YIPF5, YPEL1, YTHDF2, ZBTB7A, ZC3H10, ZC3H13, ZFR,
ZNF133, ZNF335, ZNF506, ZNF638, ZNHIT1, ZZZ3
